# beta3-adrenergic receptor activity

Organism: Canis lupus familiaris
Source: Gene Ontology annotations
Aspect: molecular function
Evidence codes: IBA biological aspect of ancestor; IEA electronic annotation

Combining with epinephrine or norepinephrine to initiate a change in cell activity via activation of a G protein, with pharmacological characteristics of beta3-adrenergic receptors.

Genes annotated directly (1):
- ADRB3 (adrenoceptor beta 3): enables, IBA; IEA

Identifier: GO:0015052
Synonyms: beta3 adrenoceptor
Parent terms: is a beta-adrenergic receptor activity
